# anterior semicircular duct

Organism: Mus musculus
Source: Alliance of Genome Resources curated wild-type expression
Aspect: anatomical structure

Genes expressed here (1):
- Mir183 (microRNA 183): (TS28, RNA in situ) PMID:21360794

Identifier: EMAPA:37411
Parent terms: is a semicircular duct
